HP_STRIDOR
Homo sapiens, MSigDB 2026.2.Hs, Human Phenotype Ontology

Stridor. Stridor is a high pitched sound resulting from turbulent air flow in the upper airway. [https://orcid.org/0000-0002-0736-9199, PMID:26229557]

Exact source: HP:0010307

Members (45):
- AGTPBP1 (ATP/GTP binding carboxypeptidase 1)
- CACNA1C (calcium voltage-gated channel subunit alpha1 C)
- COQ2 (coenzyme Q2, polyprenyltransferase)
- CTSK (cathepsin K)
- D2HGDH (D-2-hydroxyglutarate dehydrogenase)
- DHRSX (dehydrogenase/reductase X-linked)
- DST (dystonin)
- EXOSC3 (exosome component 3)
- EXOSC8 (exosome component 8)
- EXOSC9 (exosome component 9)
- FLNA (filamin A)
- GBA1 (glucosylceramidase beta 1)
- GNB1 (G protein subunit beta 1)
- GNPTAB (N-acetylglucosamine-1-phosphate transferase subunits alpha and beta)
- GTPBP3 (GTP binding protein 3, mitochondrial)
- IDH2 (isocitrate dehydrogenase (NADP(+)) 2)
- IGHMBP2 (immunoglobulin mu DNA binding protein 2)
- JAG1 (jagged canonical Notch ligand 1)
- KIF22 (kinesin family member 22)
- LAMA3 (laminin subunit alpha 3)
- LAMB3 (laminin subunit beta 3)
- LAMC2 (laminin subunit gamma 2)
- LYRM4 (LYR motif containing 4)
- MAP3K7 (mitogen-activated protein kinase kinase kinase 7)
- MCCC1 (methylcrotonyl-CoA carboxylase subunit 1)
- MID1 (midline 1)
- MIR140 (microRNA 140)
- NFASC (neurofascin)
- NFIX (nuclear factor I X)
- PAX8 (paired box 8)
- PLP1 (proteolipid protein 1)
- SCARF2 (scavenger receptor class F member 2)
- SCN4A (sodium voltage-gated channel alpha subunit 4)
- SCO2 (synthesis of cytochrome C oxidase 2)
- SERPING1 (serpin family G member 1)
- SLC18A2 (solute carrier family 18 member A2)
- SLC25A1 (solute carrier family 25 member 1)
- SLC25A46 (solute carrier family 25 member 46)
- SLC52A3 (solute carrier family 52 member 3)
- SLC5A7 (solute carrier family 5 member 7)
- SOX9 (SRY-box transcription factor 9)
- TRPV4 (transient receptor potential cation channel subfamily V member 4)
- TSPYL1 (TSPY like 1)
- VPS33A (VPS33A core subunit of CORVET and HOPS complexes)
- VRK1 (VRK serine/threonine kinase 1)
